# Beta2 integrin cell surface interactions

Organism: Mus musculus
Source: NCI-Nature Pathway Interaction Database, Enrichment Map gene sets
Note: members projected from human orthologs

Genes (28):
Kng2 Gp1ba Itgad Fga Itgam Icam1 Spon2 Jam3 Vcam1 Itgb2 Fcgr3 F10 Plat Proc Icam2 Cd40lg Thy1 Fgb F11r Plau Plaur Icam4 Fgg Itgal Ccn1
Itgax Tgfbi C3
